# cyclic nucleotide metabolic process (GO:0009187)

Organism: Caenorhabditis elegans
Source: WormEnrichr library GO Biological Process AutoRIF
Set type: genes linked to the term through PubMed papers that mention both

Genes (80):
ain-1 atgl-1 C25G6.3 che-6 cil-7 cmk-1 cng-1 cng-3 crh-1 cye-1 daf-11 daf-12 daf-25 daf-37 daf-38 daf-7 daf-8 daf-9 dbl-1 dop-3 egl-19 egl-4 ets-4 F46C5.9 fic-1
flp-19 gcy-12 gcy-14 gcy-18 gcy-23 gcy-27 gcy-33 gcy-34 gcy-35 gcy-8 gcy-9 glb-5 gpa-3 gur-3 hif-1 hosl-1 hsf-1 hsp-70 igdb-2 ins-1 kcc-3 kin-1 kin-2 lid-1 lin-14
mec-3 mod-1 ncs-1 odr-1 odr-3 oig-1 osm-6 pcn-1 pde-1 pde-2 rga-5 rgs-2 rgs-3 rhgf-1 rho-1 sacy-1 ser-7 spr-1 sur-5 sur-7 svh-2 tax-2 tax-4 twk-1 unc-2
unc-3 unc-30 unc-31 unc-55 wsp-1
